Transcription factor: Pou5f1 (POU domain, class 5, transcription factor 1) (part 5 of 5)
Species: Mus musculus
Database: TFLink, small- and large-scale evidence

Targets, continued:
Smim29 Smim3 Smim30 Smim33 Smim35 Smim40 Smim41 Smim43 Smim45 Smim5 Smim7 Smim8 Smim9 Smlr1 Smn1 Smndc1 Smo Smoc1 Smoc2 Smox Smpd1 Smpd2 Smpd3 Smpd4 Smpd5
Smpdl3a Smpdl3b Sms Smtn Smtnl1 Smtnl2 Smu1 Smurf1 Smurf2 Smyd1 Smyd2 Smyd3 Smyd4 Smyd5 Snai1 Snai2 Snai3 Snap23 Snap25 Snap29 Snap47 Snap91 Snapc1 Snapc2 Snapc3
Snapc4 Snapc5 Snapin Snca Sncaip Sncb Snd1 Sned1 Snf8 Snhg11 Snhg16 Snip1 Snn Snorc Snph Snrk Snrnp200 Snrnp25 Snrnp27 Snrnp35 Snrnp40 Snrnp48 Snrnp70 Snrpa Snrpa1
Snrpb Snrpb2 Snrpc Snrpd1 Snrpd2 Snrpd3 Snrpe Snrpf Snrpg Snrpn Snta1 Sntb1 Sntb2 Sntg1 Sntg2 Sntn Snu13 Snupn Snurf Snw1 Snx1 Snx10 Snx11 Snx12 Snx13
Snx14 Snx15 Snx16 Snx17 Snx18 Snx19 Snx2 Snx21 Snx22 Snx24 Snx25 Snx27 Snx29 Snx3 Snx30 Snx31 Snx32 Snx33 Snx4 Snx5 Snx6 Snx7 Snx8 Snx9 Soat1
Soat2 Sobp Socs1 Socs2 Socs3 Socs4 Socs5 Socs6 Socs7 Sod1 Sod2 Sod3 Sohlh1 Sohlh2 Son Sorbs2 Sorbs3 Sorcs1 Sorcs2 Sorcs3 Sord Sorl1 Sort1 Sos1 Sos2
Sostdc1 Sowaha Sowahb Sowahc Sowahd Sox1 Sox10 Sox11 Sox12 Sox13 Sox14 Sox15 Sox17 Sox18 Sox2 Sox21 Sox30 Sox4 Sox5 Sox6 Sox7 Sox8 Sox9 Sp1 Sp100
Sp140l2 Sp2 Sp3 Sp4 Sp5 Sp6 Sp8 Sp9 Spa17 Spaar Spaca1 Spaca3 Spaca4 Spaca6 Spaca7b Spaca9 Spag1 Spag11 Spag16 Spag17 Spag4 Spag5 Spag6 Spag7 Spag8
Spag9 Spam1 Sparc Sparcl1 Spart Spast Spata1 Spata13 Spata17 Spata18 Spata19 Spata2 Spata20 Spata21 Spata22 Spata24 Spata25 Spata2l Spata3 Spata31 Spata31d1a Spata31d1b Spata31d1d Spata31d1e Spata31e2
Spata31e5 Spata32 Spata33 Spata4 Spata45 Spata6 Spata6l Spata7 Spata9 Spatc1 Spats1 Spats2 Spats2l Spc24 Spc25 Spcs1 Spcs2 Spcs3 Spdef Spdl1 Spdya Spdye4a Spdye4b Spdye4c Specc1
Specc1l Spef1 Spef1l Spef2 Speg Spem1 Spem2 Spesp1 Spg11 Spg21 Spg7 Sphk1 Sphk2 Sphkap Spi1 Spib Spic Spice1 Spidr Spin1 Spin2c Spin4 Spindoc Spink1 Spink10
Spink12 Spink13 Spink14 Spink2 Spink4 Spink5 Spink6 Spink8 Spint1 Spint2 Spint3 Spint4 Spint5 Spire1 Spire2 Spmap2 Spmap2l Spmip1 Spmip10 Spmip11 Spmip6 Spmip7 Spmip8 Spn Spns1
Spns2 Spo11 Spock1 Spock2 Spock3 Spon1 Spon2 Spop Spopl Spout1 Spp1 Spp2 Sppl2a Sppl2b Sppl2c Sppl3 Spr Spred1 Spred2 Spred3 Spring1 Sprn Sprr1a Sprr1b Sprr2b
Sprr2f Sprr2j-ps Sprr2k Sprr3 Sprr4 Sprr5 Sprtn Spry1 Spry2 Spry4 Spryd3 Spryd4 Spryd7 Spsb1 Spsb2 Spsb3 Spsb4 Spta1 Sptan1 Sptb Sptbn1 Sptbn4 Sptlc1 Sptlc2 Sptlc3
Sptssa Sptssb Spty2d1 Spx Spz1 Sqle Sqor Sqstm1 Sra1 Srarp Srbd1 Src Srcap Srcin1 Srd5a1 Srd5a2 Srd5a3 Srebf1 Srebf2 Srek1ip1 Srf Srfbp1 Srgap1 Srgap2 Srgap3
Srgn Sri Srl Srm Srms Srp14 Srp19 Srp68 Srp72 Srp9 Srpk1 Srpk2 Srpra Srprb Srpx Srr Srrd Srrm1 Srrm2 Srrm3 Srrm4 Srrt Srsf1 Srsf10 Srsf11
Srsf12 Srsf2 Srsf3 Srsf4 Srsf5 Srsf6 Srsf7 Srsf9 Srxn1 Ss18 Ss18l1 Ss18l2 Ssb Ssbp1 Ssbp2 Ssbp3 Ssbp4 Ssc4d Ssc5d Ssh1 Ssh2 Ssh3 Ssmem1 Ssna1 Sspn
Sspo Ssr1 Ssr2 Ssr3 Ssr4 Ssrp1 Sstr1 Sstr2 Sstr4 Sstr5 Ssu72 Ssx2ip St13 St14 St18 St3gal1 St3gal2 St3gal3 St3gal4 St3gal5 St3gal6 St6gal1 St6gal2 St6galnac2 St6galnac3
St6galnac4 St6galnac5 St6galnac6 St7 St7l St8sia1 St8sia2 St8sia3 St8sia4 St8sia5 St8sia6 Stab1 Stab2 Stac Stac2 Stac3 Stag1 Stag2 Stag3 Stam Stam2 Stambp Stambpl1 Stap2 Stard10
Stard13 Stard3 Stard3nl Stard4 Stard5 Stard6 Stard7 Stard8 Stard9 Stat3 Stat5a Stat5b Stat6 Stau1 Stau2 Stbd1 Stc1 Stc2 Steap1 Steap2 Steap3 Steap4 Stfa2 Stfa3 Stil
Stim1 Stim2 Stimate Sting1 Stip1 Stk10 Stk11 Stk11ip Stk16 Stk17b Stk24 Stk25 Stk26 Stk3 Stk31 Stk32a Stk32b Stk32c Stk33 Stk35 Stk36 Stk38 Stk38l Stk39 Stk4
Stk40 Stkld1 Stmn1 Stmn2 Stmn3 Stmn4 Stmnd1 Stn1 Stom Stoml1 Stoml2 Ston1 Ston2 Stox1 Stox2 Stpg1 Stpg2 Stpg3 Stpg4 Stra6 Stra6l Stra8 Strada Stradb Strap
Strbp Strip1 Strip2 Strit1 Strn3 Strn4 Stt3a Stt3b Stub1 Stum Stx11 Stx12 Stx16 Stx17 Stx18 Stx1a Stx1b Stx2 Stx3 Stx4a Stx5a Stx6 Stx7 Stx8 Stxbp1
Stxbp2 Stxbp3 Stxbp4 Stxbp5 Stxbp5l Stxbp6 Styk1 Styx Styxl1 Styxl2 Sub1 Sucla2 Suclg1 Suclg2 Sucnr1 Suco Suds3 Sufu Sugct Sugp1 Sugp2 Sugt1 Sulf1 Sulf2 Sult1a1
Sult1b1 Sult1c1 Sult1d1 Sult1e1 Sult2a3 Sult2a4 Sult2a8 Sult2b1 Sult4a1 Sult5a1 Sult6b1 Sult6b2 Sumf1 Sumf2 Sumo1 Sumo2 Sumo3 Sun1 Sun2 Sun3 Suox Supt16 Supt20 Supt3 Supt4a
Supt5 Supt6 Supt7l Supv3l1 Surf1 Surf2 Surf4 Surf6 Susd1 Susd2 Susd3 Susd4 Susd5 Susd6 Suv39h1 Suv39h2 Suz12 Sv2a Sv2b Sv2c Svbp Svep1 Svil Svip Svop
Svs5 Swap70 Swi5 Swsap1 Swt1 Syap1 Sybu Syce1 Syce1l Syce2 Syce3 Sycn Sycp1 Sycp2 Sycp2l Sycp3 Syde1 Syde2 Syf2 Syk Sympk Syn1 Syn2 Syn3 Syna
Sync Syncrip Syndig1 Syndig1l Syne1 Syne2 Syne3 Syne4 Syngap1 Syngr1 Syngr2 Syngr3 Syngr4 Synj1 Synj2 Synj2bp Synm Synpo Synpo2 Synpr Synrg Syp Sypl1 Sypl2 Sys1
Syt1 Syt10 Syt11 Syt12 Syt13 Syt14 Syt15 Syt16 Syt2 Syt3 Syt4 Syt5 Syt6 Syt7 Syt8 Syt9 Sytl1 Sytl2 Sytl4 Syvn1 Szrd1 Szt2 T Taar2 Taar3
Taar5 Taar7a Taar7d Taar7e Taar7f Taar9 Tab1 Tab2 Tab3 Tac1 Tac2 Tacc1 Tacc2 Tacc3 Taco1 Tacr1 Tacr2 Tacr3 Tacstd2 Tada1 Tada2a Tada2b Tada3 Taf1 Taf10
Taf11 Taf12 Taf13 Taf15 Taf1a Taf1b Taf1c Taf1d Taf3 Taf4 Taf4b Taf5 Taf5l Taf6 Taf6l Taf7 Taf7l Taf7l2 Taf8 Taf9 Taf9b Tafa1 Tafa2 Tafa3 Tafa4
Tafa5 Tagap1 Tagln Tagln2 Tagln3 Tal1 Tal2 Taldo1 Tamalin Tamm41 Tanc1 Tanc2 Tango2 Tango6 Tank Taok1 Taok2 Taok3 Tap1 Tap2 Tapbp Tapbpl Tapt1 Tarbp1 Tarbp2
Tardbp Tarm1 Tars1 Tars2 Tars3 Tas1r1 Tas1r2 Tas1r3 Tas2r102 Tas2r104 Tas2r115 Tas2r116 Tas2r117 Tas2r120 Tas2r122 Tas2r123 Tas2r124 Tas2r125 Tas2r129 Tas2r137 Tas2r140 Tas2r143 Tasor Tasor2 Tasp1
Tat Tatdn1 Tatdn2 Tatdn3 Tax1bp1 Tax1bp3 Taz Tbata Tbc1d1 Tbc1d10a Tbc1d10b Tbc1d10c Tbc1d12 Tbc1d13 Tbc1d14 Tbc1d15 Tbc1d16 Tbc1d17 Tbc1d19 Tbc1d2 Tbc1d20 Tbc1d21 Tbc1d22a Tbc1d22b Tbc1d23
Tbc1d24 Tbc1d25 Tbc1d2b Tbc1d30 Tbc1d31 Tbc1d32 Tbc1d4 Tbc1d5 Tbc1d7 Tbc1d8 Tbc1d8b Tbc1d9 Tbc1d9b Tbca Tbcb Tbcc Tbccd1 Tbcd Tbce Tbcel Tbck Tbk1 Tbkbp1 Tbl1x Tbl1xr1
Tbl2 Tbl3 Tbp Tbpl1 Tbpl2 Tbr1 Tbrg1 Tbrg4 Tbx1 Tbx10 Tbx15 Tbx18 Tbx19 Tbx2 Tbx20 Tbx21 Tbx3 Tbx4 Tbx5 Tbx6 Tbxa2r Tbxas1 Tc2n Tcaf1 Tcaf2
Tcaf3 Tcaim Tcam1 Tcap Tcea1 Tcea2 Tcea3 Tceal3 Tceal5 Tceal6 Tceal8 Tceal9 Tceanc Tceanc2 Tcerg1 Tcerg1l Tcf12 Tcf15 Tcf19 Tcf20 Tcf21 Tcf24 Tcf25 Tcf3 Tcf4
Tcf7 Tcf7l2 Tcfl5 Tchp Tcim Tcirg1 Tcl1 Tcl1b1 Tcl1b5 Tcn2 Tcof1 Tcp1 Tcp11 Tcp11l1 Tcp11l2 Tcstv1a Tcstv1b Tcstv2b Tcstv6a Tcta Tcte2 Tctn1 Tctn3 Tdg Tdh
Tdp1 Tdp2 Tdpoz2 Tdpoz3 Tdpoz8 Tdrd1 Tdrd12 Tdrd3 Tdrd5 Tdrd6 Tdrd7 Tdrd9 Tdrkh Tdrp Tead2 Tead3 Tec Tecpr1 Tecpr2 Tecr Tecrl Tecta Tedc1 Tedc2 Teddm1a
Teddm2 Tef Tefm Tek Tekt1 Tekt2 Tekt5 Tektl1 Telo2 Ten1 Tenm1 Tenm2 Tenm3 Tenm4 Tent2 Tent4a Tent4b Tent5a Tent5b Tent5c Tent5d Tep1 Tepsin Terb1 Terb2
Terf1 Terf2 Terf2ip Tert Tesc Tesk1 Tesk2 Tesmin Tespa1 Tet1 Tet2 Tet3 Tex10 Tex101 Tex11 Tex12 Tex13b Tex13c2 Tex14 Tex15 Tex16 Tex19.1 Tex19.2 Tex2 Tex21
Tex22 Tex24 Tex26 Tex261 Tex264 Tex29 Tex30 Tex44 Tex46 Tex47 Tex48 Tex50 Tex52 Tex54 Tex9 Tfam Tfap2b Tfap2c Tfap2d Tfap2e Tfap4 Tfb1m Tfb2m Tfcp2 Tfcp2l1
Tfdp1 Tfdp2 Tfe3 Tfeb Tfec Tff2 Tff3 Tfg Tfip11 Tfpi Tfpi2 Tfpt Tfr2 Tfrc Tg Tgds Tgfa Tgfb1 Tgfb1i1 Tgfb2 Tgfb3 Tgfbi Tgfbr1 Tgfbr2 Tgfbr3
Tgfbr3l Tgfbrap1 Tgif1 Tgif2 Tgm1 Tgm2 Tgm3 Tgm4 Tgm5 Tgm6 Tgm7 Tgoln1 Tgs1 Tgtp1 Tgtp2 Tha1 Thada Thap1 Thap11 Thap12 Thap2 Thap3 Thap4 Thap7 Thbd
Thbs1 Thbs2 Thbs3 Thbs4 Them4 Them5 Them6 Them7 Themis Themis2 Themis3 Thg1l Thnsl1 Thnsl2 Thoc1 Thoc2 Thoc2l Thoc3 Thoc6 Thoc7 Thop1 Thpo Thra Thrap3 Thrb
Thrsp Thsd1 Thsd4 Thsd7a Thsd7b Thtpa Thumpd1 Thumpd2 Thumpd3 Thy1 Thyn1 Tia1 Tial1 Tiam1 Tiam2 Ticam1 Ticam2 Ticrr Tie1 Tifa Tifab Tigar Tigd2 Tigd3 Tigd5
Tigit Timcc Timd2 Timd4 Timeless Timm10 Timm10b Timm13 Timm17a Timm17b Timm21 Timm22 Timm23 Timm29 Timm44 Timm50 Timm8a1 Timm8a2 Timm8b Timm9 Timmdc1 Timp1 Timp2 Timp3 Timp4
Tinagl1 Tinf2 Tiparp Tipin Tiprl Tirap Tjap1 Tjp1 Tjp2 Tjp3 Tk1 Tk2 Tkfc Tkt Tktl1 Tktl2 Tlcd1 Tlcd2 Tlcd3a Tlcd3b Tlcd4 Tlcd5 Tldc2 Tle1 Tle2
Tle3 Tle4 Tle5 Tle6 Tlk1 Tlk2 Tll1 Tll2 Tln1 Tln2 Tlnrd1 Tlr1 Tlr11 Tlr12 Tlr13 Tlr2 Tlr3 Tlr4 Tlr5 Tlr6 Tlx2 Tlx3 Tm2d1 Tm2d2 Tm2d3
Tm4sf1 Tm4sf19 Tm4sf20 Tm4sf5 Tm6sf1 Tm6sf2 Tm7sf2 Tm7sf3 Tm9sf1 Tm9sf2 Tm9sf3 Tm9sf4 Tm9sf5 Tma16 Tma7 Tmbim1 Tmbim4 Tmbim6 Tmbim7 Tmc2 Tmc3 Tmc4 Tmc5 Tmc6 Tmc7
Tmc8 Tmcc1 Tmcc2 Tmcc3 Tmco1 Tmco4 Tmco6 Tmed1 Tmed10 Tmed11 Tmed2 Tmed3 Tmed4 Tmed5 Tmed6 Tmed7 Tmed8 Tmed9 Tmeff1 Tmeff2 Tmem100 Tmem101 Tmem102 Tmem106a Tmem106b
Tmem106c Tmem107 Tmem108 Tmem109 Tmem11 Tmem115 Tmem116 Tmem117 Tmem119 Tmem120a Tmem120b Tmem121 Tmem121b Tmem123 Tmem125 Tmem126a Tmem126b Tmem127 Tmem128 Tmem129 Tmem130 Tmem131 Tmem131l Tmem132a Tmem132b
Tmem132c Tmem132d Tmem132e Tmem135 Tmem138 Tmem139 Tmem140 Tmem141 Tmem143 Tmem144 Tmem145 Tmem147 Tmem14a Tmem14c Tmem150a Tmem150c Tmem151a Tmem151b Tmem154 Tmem156 Tmem158 Tmem160 Tmem161a Tmem161b Tmem163
Tmem164 Tmem165 Tmem167 Tmem167b Tmem168 Tmem169 Tmem17 Tmem170 Tmem170b Tmem171 Tmem175 Tmem176a Tmem176b Tmem177 Tmem178 Tmem178b Tmem179 Tmem179b Tmem18 Tmem181a Tmem182 Tmem183a Tmem184a Tmem184b Tmem184c
Tmem185a Tmem185b Tmem186 Tmem19 Tmem190 Tmem191 Tmem192 Tmem196 Tmem198 Tmem198b Tmem200a Tmem200b Tmem200c Tmem201 Tmem202 Tmem203 Tmem204 Tmem205 Tmem207 Tmem208 Tmem209 Tmem210 Tmem212 Tmem213 Tmem214
Tmem215 Tmem216 Tmem217 Tmem217b Tmem218 Tmem219 Tmem220 Tmem221 Tmem222 Tmem223 Tmem225 Tmem229a Tmem229b Tmem230 Tmem231 Tmem232 Tmem234 Tmem235 Tmem237 Tmem238 Tmem238l Tmem239 Tmem240 Tmem242 Tmem243
Tmem245 Tmem247 Tmem248 Tmem25 Tmem253 Tmem255b Tmem256 Tmem258 Tmem259 Tmem26 Tmem260 Tmem263 Tmem265 Tmem266 Tmem267 Tmem268 Tmem269 Tmem270 Tmem271rt Tmem273 Tmem275 Tmem278 Tmem33 Tmem35b Tmem37
Tmem38a Tmem38b Tmem39a Tmem39b Tmem40 Tmem41a Tmem41b Tmem42 Tmem43 Tmem44 Tmem45a Tmem45a2 Tmem45b Tmem47 Tmem50a Tmem50b Tmem51 Tmem52 Tmem53 Tmem54 Tmem59 Tmem59l Tmem60 Tmem62 Tmem63a
Tmem63b Tmem63c Tmem64 Tmem65 Tmem67 Tmem68 Tmem69 Tmem70 Tmem72 Tmem74 Tmem74b Tmem79 Tmem80 Tmem81 Tmem82 Tmem86a Tmem86b Tmem87a Tmem87b Tmem88 Tmem89 Tmem8b Tmem9 Tmem91 Tmem92
Tmem94 Tmem95 Tmem97 Tmem98 Tmem9b Tmf1 Tmie Tmigd1 Tmigd3 Tmod1 Tmod2 Tmod3 Tmod4 Tmpo Tmppe Tmprss11a Tmprss11b Tmprss11d Tmprss11e Tmprss11f Tmprss12 Tmprss13 Tmprss2 Tmprss3 Tmprss4
Tmprss5 Tmprss7 Tmprss9 Tmsb10 Tmsb15a Tmsb15b1 Tmsb15b2 Tmsb15l Tmsb4x Tmt1a Tmt1a3 Tmtc1 Tmtc2 Tmtc3 Tmtc4 Tmub1 Tmub2 Tmx1 Tmx2 Tmx3 Tmx4 Tnc Tnfaip1 Tnfaip2 Tnfaip3
Tnfaip6 Tnfaip8 Tnfaip8l1 Tnfaip8l2 Tnfaip8l3 Tnfrsf10b Tnfrsf11a Tnfrsf11b Tnfrsf12a Tnfrsf13b Tnfrsf13c Tnfrsf14 Tnfrsf17 Tnfrsf18 Tnfrsf19 Tnfrsf1a Tnfrsf1b Tnfrsf21 Tnfrsf22 Tnfrsf23 Tnfrsf25 Tnfrsf4 Tnfrsf8 Tnfrsf9 Tnfsf10
Tnfsf11 Tnfsf12 Tnfsf13 Tnfsf14 Tnfsf4 Tnfsf8 Tnfsf9 Tnfsfm13 Tnik Tnip1 Tnip2 Tnk1 Tnk2 Tnks Tnks2 Tnn Tnnc1 Tnnc2 Tnni1 Tnni2 Tnni3 Tnnt1 Tnnt2 Tnnt3 Tnp1
Tnpo1 Tnpo2 Tnpo3 Tnr Tnrc18 Tnrc6a Tnrc6b Tnrc6c Tns1 Tns3 Tns4 Tob1 Tob2 Toe1 Togaram1 Togaram2 Tollip Tom1 Tom1l1 Tom1l2 Tomm20 Tomm20l Tomm22 Tomm34 Tomm40
Tomm40l Tomm5 Tomm6 Tomm7 Tomm70a Tomt Top1 Top1mt Top2a Top2b Top3a Top3b Top6bl Topaz1 Topbp1 Topors Toporsl Tor1a Tor1aip1 Tor1aip2 Tor1b Tor2a Tor3a Tor4a Tox
Tox2 Tox3 Tox4 Tp63 Tpbg Tpbgl Tpbpb Tpcn1 Tpcn2 Tpd52 Tpd52l1 Tpd52l2 Tpgs1 Tpgs2 Tph1 Tph2 Tpi1 Tpk1 Tpm1 Tpm2 Tpm3 Tpm3-rs7 Tpm4 Tpmt Tpp1
Tpp2 Tppp Tppp3 Tpr Tpra1 Tprg1l Tprkb Tprn Tpsab1 Tpsb2 Tpst1 Tpst2 Tpt1 Tpte Tpx2 Tra2a Tra2b Trabd Trabd2b Tradd Traf1 Traf2 Traf3 Traf3ip2 Traf3ip3
Traf4 Traf5 Traf6 Traf7 Trafd1 Traip Traj11 Traj13 Traj21 Traj22 Traj27 Traj28 Traj29 Traj30 Traj32 Traj33 Traj4 Traj45 Traj46 Traj48 Trak1 Trak2 Tram1 Tram1l1 Tram2
Trank1 Trap1 Trap1a Trappc1 Trappc10 Trappc11 Trappc12 Trappc13 Trappc14 Trappc2 Trappc2b Trappc2l Trappc3 Trappc3l Trappc4 Trappc5 Trappc6a Trappc6b Trappc8 Trappc9 Trarg1 Trav12-2 Trav13-2 Trav4-4-dv10 Trav8n-2
Trbc1 Trbj2-5 Trbj2-7 Trbv1 Trbv12-1 Trbv12-2 Trbv19 Trbv2 Trbv23 Trbv26 Trbv30 Trbv31 Trdmt1 Trdn Trdv1 Treh Trem2 Treml2 Treml4 Treml6 Trex1 Trex2 Trf Trgc1 Trgc4
Trgj2 Trgv1 Trgv3 Trgv6 Trgv7 Trh Trhde Trhr Triap1 Trib1 Trib2 Trib3 Tril Trim10 Trim11 Trim12a Trim12c Trim13 Trim14 Trim15 Trim16 Trim17 Trim2 Trim21 Trim23
Trim24 Trim25 Trim26 Trim27 Trim28 Trim29 Trim3 Trim30a Trim30b Trim30c Trim31 Trim32 Trim34a Trim34b Trim35 Trim36 Trim37 Trim38 Trim39 Trim40 Trim41 Trim43a Trim43b Trim43c Trim44
Trim45 Trim46 Trim47 Trim50 Trim52 Trim54 Trim55 Trim56 Trim59 Trim6 Trim60 Trim62 Trim63 Trim65 Trim66 Trim67 Trim68 Trim69 Trim7 Trim71 Trim72 Trim75 Trim8 Trim80 Trim9
Triml2 Trio Triobp Trip10 Trip11 Trip12 Trip13 Trip4 Trip6 Triqk Trir Trit1 Trmo Trmt1 Trmt10a Trmt10b Trmt10c Trmt11 Trmt112 Trmt13 Trmt1l Trmt2a Trmt2b Trmt44 Trmt5
Trmt6 Trmt61a Trmt9b Trmu Trnau1ap Trnp1 Trnt1 Tro Troap Trp53 Trp53bp1 Trp53bp2 Trp53i11 Trp53i13 Trp53inp1 Trp53inp2 Trp53rka Trp53rkb Trp53tg5 Trp73 Trpa1 Trpc1 Trpc2 Trpc3 Trpc4
Trpc4ap Trpc5os Trpc6 Trpc7 Trpm1 Trpm2 Trpm3 Trpm4 Trpm5 Trpm6 Trpm7 Trpm8 Trps1 Trpt1 Trpv1 Trpv2 Trpv3 Trpv4 Trpv5 Trpv6 Trrap Trub1 Trub2 Tsacc Tsc1
Tsc2 Tsc22d1 Tsc22d2 Tsc22d3 Tsc22d4 Tsen15 Tsen2 Tsen34 Tsen54 Tsfm Tsg101 Tsga10 Tsga10ip Tsga13 Tshr Tshz1 Tshz2 Tshz3 Tsks Tsku Tsn Tsnax Tsnaxip1 Tspan1 Tspan11
Tspan12 Tspan13 Tspan14 Tspan15 Tspan17 Tspan18 Tspan2 Tspan3 Tspan31 Tspan32 Tspan33 Tspan4 Tspan5 Tspan6 Tspan7 Tspan9 Tspear Tspo Tspo2 Tspoap1 Tspyl1 Tspyl2 Tspyl3 Tspyl4 Tspyl5
Tsr1 Tsr2 Tsr3 Tssc4 Tssk2 Tssk3 Tssk5 Tssk6 Tst Tstd1 Tstd2 Tstd3 Tsx Ttbk1 Ttbk2 Ttc1 Ttc12 Ttc13 Ttc14 Ttc16 Ttc17 Ttc19 Ttc21a Ttc21b Ttc22
Ttc23 Ttc23l Ttc24 Ttc27 Ttc28 Ttc29 Ttc3 Ttc32 Ttc33 Ttc34 Ttc38 Ttc39a Ttc39b Ttc39c Ttc39d Ttc4 Ttc41 Ttc5 Ttc6 Ttc7 Ttc7b Ttc8 Ttc9 Ttc9b Ttc9c
Ttf1 Ttf2 Tti1 Tti2 Ttk Ttl Ttll1 Ttll10 Ttll11 Ttll12 Ttll13 Ttll3 Ttll4 Ttll5 Ttll6 Ttll7 Ttll8 Ttll9 Ttn Ttpa Ttpal Ttr Ttyh1 Ttyh2 Ttyh3
Tub Tuba1a Tuba1b Tuba1c Tuba3a Tuba4a Tuba8 Tubal3 Tubb2a Tubb2b Tubb3 Tubb4a Tubb4b Tubb5 Tubb6 Tubd1 Tube1 Tubg1 Tubg2 Tubgcp2 Tubgcp3 Tubgcp4 Tubgcp5 Tubgcp6 Tufm
Tuft1 Tulp1 Tulp2 Tulp3 Tulp4 Tunar Tusc1 Tusc2 Tusc3 Tut1 Tut4 Tut7 Tvp23a Tvp23b Twf1 Twf2 Twist1 Twnk Twsg1 Txk Txlna Txlnb Txlng Txn1 Txn2
Txndc11 Txndc12 Txndc15 Txndc16 Txndc17 Txndc2 Txndc5 Txndc9 Txnip Txnl1 Txnl4a Txnl4b Txnrd1 Txnrd2 Txnrd3 Tymp Tyms Tyr Tyro3 Tysnd1 Tyw1 Tyw2 Tyw3 Tyw5 Tzmp1
U2af1 U2af1l4 U2af2 U2surp U90926 Uaca Uap1 Uap1l1 Uba1 Uba1y Uba2 Uba3 Uba5 Uba52 Uba6 Uba7 Ubac1 Ubac2 Ubald1 Ubald2 Ubap1 Ubap1l Ubap2 Ubap2l Ubash3a
Ubash3b Ubb Ubc Ube2a Ube2b Ube2c Ube2d1 Ube2d2a Ube2d2b Ube2d3 Ube2dnl1 Ube2e1 Ube2e2 Ube2e3 Ube2f Ube2fb Ube2g1 Ube2g2 Ube2h Ube2i Ube2j1 Ube2j2 Ube2k Ube2l3 Ube2l6
Ube2m Ube2n Ube2o Ube2q1 Ube2q2 Ube2q2l Ube2ql1 Ube2r2 Ube2s Ube2t Ube2u Ube2v1 Ube2v2 Ube2w Ube2z Ube3a Ube3b Ube3c Ube3d Ube4a Ube4b Ubfd1 Ubiad1 Ubl3 Ubl4a
Ubl5 Ubl7 Ublcp1 Ubn1 Ubn2 Ubox5 Ubp1 Ubqln1 Ubqln2 Ubqln4 Ubr1 Ubr2 Ubr3 Ubr4 Ubr5 Ubr7 Ubtd1 Ubtd2 Ubtfl1 Ubxn1 Ubxn10 Ubxn11 Ubxn2a Ubxn2b Ubxn4
Ubxn6 Ubxn7 Ubxn8 Uchl1 Uchl3 Uchl5 Uck1 Uck2 Uckl1 Ucn Ucp1 Ucp2 Ucp3 Uevld Ufc1 Ufd1 Ufl1 Ufm1 Ufsp1 Ufsp2 Ugcg Ugdh Uggt1 Uggt2 Ugp2
Ugt1a1 Ugt1a6a Ugt1a6b Ugt1a8 Ugt8a Uhmk1 Uhrf1 Uhrf2 Uimc1 Ulbp1 Ulbp3 Ulk1 Ulk2 Ulk3 Ulk4 Umad1 Umps Unc119 Unc119b Unc13a Unc13b Unc13c Unc13d Unc45a Unc45b
Unc50 Unc5a Unc5b Unc5c Unc5cl Unc5d Unc79 Unc80 Unc93b1 Uncx Ung Unk Unkl Uox Upb1 Upf1 Upf2 Upf3a Upf3b Upk1a Upk1b Upk2 Upk3a Upk3b Upk3bl
Upp1 Upp2 Uprt Uqcc1 Uqcc2 Uqcc3 Uqcc4 Uqcc5 Uqcc6 Uqcr10 Uqcr11 Uqcrb Uqcrc1 Uqcrc2 Uqcrfs1 Uqcrh Uqcrq Urad Urah Urb1 Urb2 Urgcp Uri1 Urm1 Uroc1
Urod Uros Usb1 Use1 Usf1 Usf2 Usf3 Ush1c Ush1g Ushbp1 Uso1 Usp1 Usp10 Usp11 Usp12 Usp13 Usp14 Usp15 Usp16 Usp17lb Usp17le Usp18 Usp19 Usp2 Usp20
Usp21 Usp22 Usp24 Usp25 Usp27x Usp28 Usp29 Usp3 Usp30 Usp31 Usp32 Usp33 Usp34 Usp35 Usp36 Usp37 Usp38 Usp39 Usp4 Usp40 Usp42 Usp43 Usp44 Usp45 Usp46
Usp47 Usp48 Usp49 Usp5 Usp50 Usp53 Usp54 Usp6nl Usp8 Usp9x Uspl1 Ust Utf1 Utp11 Utp14a Utp14b Utp15 Utp18 Utp20 Utp23 Utp25 Utp3 Utp4 Utp6 Uts2
Uts2b Uty Uvrag Uvssa Uxs1 Uxt V1ra8 V1rd18 Vac14 Vamp1 Vamp2 Vamp3 Vamp4 Vamp5 Vamp8 Vamp9 Vangl1 Vangl2 Vapa Vapb Vars1 Vars2 Vash1 Vash2 Vasn
Vasp Vat1 Vat1l Vav1 Vav2 Vav3 Vax1 Vax2 Vbp1 Vcam1 Vcan Vcf1 Vcf2 Vcl Vcp Vcpip1 Vcpkmt Vdac1 Vdac2 Vdac3 Vdr Vegfa Vegfb Vegfc Vegfd
Veph1 Vezf1 Vezt Vgf Vgll1 Vgll2 Vgll3 Vgll4 Vhl Vil1 Vill Vim Vinac1 Vip Vipas39 Vipr1 Vipr2 Virma Vit Vkorc1 Vkorc1l1 Vldlr Vma12 Vma21 Vma22
Vmac Vmn1r11 Vmn1r18 Vmn1r184 Vmn1r192 Vmn1r2 Vmn1r210 Vmn1r211 Vmn1r212 Vmn1r213 Vmn1r217 Vmn1r219 Vmn1r223 Vmn1r23 Vmn1r230 Vmn1r232 Vmn1r233 Vmn1r235 Vmn1r236 Vmn1r27 Vmn1r29 Vmn1r30 Vmn1r4 Vmn1r49 Vmn1r54
Vmn1r56 Vmn1r58 Vmn1r77 Vmn1r78 Vmn1r8 Vmn1r80 Vmn1r83 Vmn1r86 Vmn1r87 Vmn1r88 Vmn2r1 Vmn2r103 Vmn2r107 Vmn2r110 Vmn2r111 Vmn2r112 Vmn2r17 Vmn2r2 Vmn2r23 Vmn2r24 Vmn2r27 Vmn2r3 Vmn2r63 Vmn2r66 Vmn2r68
Vmn2r74 Vmn2r84 Vmn2r85 Vmn2r86 Vmn2r88 Vmn2r90 Vmn2r93 Vmn2r94 Vmn2r98 Vmn2r99 Vmp1 Vnn1 Vnn3 Vopp1 Vpreb1a Vpreb3 Vps11 Vps13a Vps13b Vps13c Vps13d Vps16 Vps18 Vps25 Vps26a
Vps26b Vps26c Vps28 Vps29 Vps33a Vps33b Vps35 Vps35l Vps36 Vps37a Vps37b Vps37c Vps37d Vps39 Vps41 Vps45 Vps4a Vps4b Vps50 Vps51 Vps52 Vps53 Vps54 Vps72 Vps8
Vps9d1 Vrk1 Vrk2 Vrk3 Vrtn Vsig1 Vsig10 Vsig8 Vsir Vsnl1 Vstm2a Vstm2b Vstm2l Vstm4 Vstm5 Vsx1 Vsx2 Vta1 Vtcn1 Vti1a Vti1b Vtn Vwa1 Vwa2 Vwa3a
Vwa3b Vwa5a Vwa5b1 Vwa5b2 Vwa8 Vwc2 Vwc2l Vwce Vwf Wac Wap Wapl Wars1 Wars2 Was Wasf1 Wasf2 Washc1 Washc2 Washc3 Washc4 Washc5 Wasl Wbp1 Wbp11
Wbp1l Wbp2 Wbp4 Wdcp Wdfy1 Wdfy2 Wdfy3 Wdfy4 Wdhd1 Wdpcp Wdr1 Wdr11 Wdr12 Wdr13 Wdr17 Wdr18 Wdr19 Wdr20 Wdr24 Wdr25 Wdr26 Wdr27 Wdr3 Wdr31 Wdr33
Wdr35 Wdr36 Wdr37 Wdr38 Wdr4 Wdr41 Wdr43 Wdr44 Wdr45 Wdr45b Wdr46 Wdr47 Wdr48 Wdr49 Wdr5 Wdr53 Wdr54 Wdr55 Wdr59 Wdr5b Wdr6 Wdr62 Wdr64 Wdr7 Wdr70
Wdr72 Wdr73 Wdr74 Wdr75 Wdr76 Wdr77 Wdr81 Wdr82 Wdr83 Wdr83os Wdr86 Wdr89 Wdr90 Wdr91 Wdr93 Wdr95 Wdsub1 Wdtc1 Wee1 Wee2 Wfdc10 Wfdc11 Wfdc12 Wfdc15a Wfdc15b
Wfdc17 Wfdc18 Wfdc2 Wfdc3 Wfdc5 Wfdc6a Wfdc8 Wfikkn1 Wfikkn2 Wfs1 Whamm Whr1 Whrn Wif1 Wipf1 Wipf2 Wipf3 Wipi1 Wipi2 Wiz Wls Wnk1 Wnk2 Wnk4 Wnt1
Wnt10a Wnt10b Wnt11 Wnt16 Wnt2 Wnt2b Wnt3 Wnt3a Wnt4 Wnt5a Wnt5b Wnt6 Wnt7a Wnt7b Wnt8a Wnt8b Wnt9a Wnt9b Wrap53 Wrap73 Wrn Wrnip1 Wsb1 Wsb2 Wscd1
Wscd2 Wtap Wtip Wwc1 Wwc2 Wwox Wwp1 Wwp2 Wwtr1 Xab2 Xaf1 Xbp1 Xcl1 Xiap Xirp1 Xirp2 Xk Xkr4 Xkr5 Xkr6 Xkr7 Xkr8 Xlr3a Xlr3b Xndc1
Xntrpc Xpa Xpc Xpnpep1 Xpnpep2 Xpnpep3 Xpo1 Xpo4 Xpo5 Xpo6 Xpo7 Xpot Xpr1 Xrcc1 Xrcc2 Xrcc3 Xrcc4 Xrcc5 Xrcc6 Xrn1 Xrn2 Xrra1 Xtbd1 Xxylt1 Xylb
Xylt1 Xylt2 Yae1d1 Yaf2 Yap1 Yars1 Yars2 Ybey Ybx1 Ybx2 Ybx3 Ydjc Yeats2 Yeats4 Yes1 Yif1a Yif1b Yipf1 Yipf2 Yipf3 Yipf4 Yipf5 Yipf6 Yipf7 Yjefn3
Yju2 Yju2b Ykt6 Ylpm1 Yme1l1 Yod1 Ypel1 Ypel2 Ypel3 Ypel4 Ypel5 Yrdc Ythdc1 Ythdc2 Ythdf1 Ythdf2 Ythdf3 Ywhab Ywhae Ywhag Ywhah Ywhaq Ywhaz Yy1 Yy2
Zan Zap70 Zar1 Zbbx Zbed3 Zbed4 Zbed6 Zbp1 Zbtb1 Zbtb10 Zbtb11 Zbtb12 Zbtb14 Zbtb16 Zbtb17 Zbtb18 Zbtb2 Zbtb20 Zbtb21 Zbtb22 Zbtb24 Zbtb25 Zbtb26 Zbtb3 Zbtb32
Zbtb33 Zbtb34 Zbtb35 Zbtb37 Zbtb38 Zbtb39 Zbtb4 Zbtb40 Zbtb41 Zbtb42 Zbtb43 Zbtb44 Zbtb45 Zbtb46 Zbtb47 Zbtb48 Zbtb49 Zbtb5 Zbtb6 Zbtb7a Zbtb7b Zbtb7c Zbtb8a Zbtb8b Zbtb8os
Zbtb9 Zc2hc1a Zc2hc1b Zc2hc1c Zc3h10 Zc3h11a Zc3h12a Zc3h12b Zc3h12c Zc3h12d Zc3h13 Zc3h14 Zc3h15 Zc3h18 Zc3h3 Zc3h4 Zc3h6 Zc3h7a Zc3h7b Zc3h8 Zc3hav1 Zc3hav1l Zc3hc1 Zc4h2 Zcchc10
Zcchc13 Zcchc14 Zcchc17 Zcchc18 Zcchc2 Zcchc24 Zcchc3 Zcchc4 Zcchc7 Zcchc8 Zcchc9 Zcrb1 Zcwpw1 Zdbf2 Zdhhc1 Zdhhc11 Zdhhc12 Zdhhc13 Zdhhc14 Zdhhc15 Zdhhc16 Zdhhc17 Zdhhc18 Zdhhc19 Zdhhc2
Zdhhc20 Zdhhc21 Zdhhc22 Zdhhc23 Zdhhc24 Zdhhc3 Zdhhc4 Zdhhc5 Zdhhc6 Zdhhc7 Zdhhc8 Zdhhc9 Zeb1 Zeb2 Zer1 Zfand1 Zfand2a Zfand2b Zfand3 Zfand4 Zfand5 Zfand6 Zfas1 Zfat Zfc3h1
Zfhx2 Zfhx3 Zfhx4 Zfp1 Zfp1001 Zfp1003 Zfp1004 Zfp1005 Zfp1006 Zfp1007 Zfp1008 Zfp101 Zfp105 Zfp106 Zfp109 Zfp11 Zfp110 Zfp111 Zfp112 Zfp113 Zfp114 Zfp119a Zfp119b Zfp12 Zfp120
Zfp128 Zfp13 Zfp141 Zfp142 Zfp143 Zfp146 Zfp148 Zfp157 Zfp160 Zfp169 Zfp174 Zfp180 Zfp182 Zfp184 Zfp185 Zfp189 Zfp2 Zfp202 Zfp207 Zfp212 Zfp213 Zfp217 Zfp219 Zfp229 Zfp235
Zfp236 Zfp239 Zfp24 Zfp248 Zfp251 Zfp26 Zfp260 Zfp263 Zfp266 Zfp267 Zfp268 Zfp27 Zfp273 Zfp275 Zfp276 Zfp277 Zfp28 Zfp280b Zfp280c Zfp280d Zfp281 Zfp282 Zfp286 Zfp287 Zfp292
Zfp296 Zfp3 Zfp30 Zfp300 Zfp316 Zfp318 Zfp319 Zfp322a Zfp324 Zfp326 Zfp329 Zfp334 Zfp335 Zfp341 Zfp345 Zfp346 Zfp35 Zfp354a Zfp354b Zfp354c Zfp358 Zfp36 Zfp362 Zfp365 Zfp366
Zfp367 Zfp369 Zfp36l1 Zfp36l2 Zfp36l3 Zfp37 Zfp382 Zfp383 Zfp384 Zfp385a Zfp385b Zfp385c Zfp386 Zfp39 Zfp395 Zfp397 Zfp398 Zfp40 Zfp407 Zfp408 Zfp41 Zfp410 Zfp414 Zfp418 Zfp42
Zfp420 Zfp422 Zfp423 Zfp426 Zfp428 Zfp429 Zfp438 Zfp442 Zfp444 Zfp446 Zfp449 Zfp451 Zfp454 Zfp455 Zfp456 Zfp457 Zfp458 Zfp459 Zfp46 Zfp462 Zfp467 Zfp472 Zfp473 Zfp493 Zfp503
Zfp507 Zfp51 Zfp511 Zfp512 Zfp512b Zfp513 Zfp516 Zfp518a Zfp518b Zfp521 Zfp523 Zfp524 Zfp526 Zfp53 Zfp532 Zfp536 Zfp54 Zfp551 Zfp553 Zfp558 Zfp560 Zfp563 Zfp566 Zfp568 Zfp57
Zfp574 Zfp575 Zfp579 Zfp58 Zfp580 Zfp583 Zfp592 Zfp593 Zfp593os Zfp595 Zfp597 Zfp598 Zfp599 Zfp60 Zfp600 Zfp605 Zfp606 Zfp607a Zfp607b Zfp608 Zfp609 Zfp61 Zfp612 Zfp617 Zfp618
Zfp619 Zfp62 Zfp622 Zfp623 Zfp628 Zfp629 Zfp637 Zfp638 Zfp639 Zfp64 Zfp641 Zfp644 Zfp646 Zfp648 Zfp65 Zfp652 Zfp653 Zfp654 Zfp655 Zfp658 Zfp661 Zfp663 Zfp664 Zfp667 Zfp668
Zfp672 Zfp677 Zfp68 Zfp683 Zfp687 Zfp688 Zfp689 Zfp69 Zfp691 Zfp692 Zfp696 Zfp697 Zfp7 Zfp703 Zfp704 Zfp706 Zfp707 Zfp708 Zfp709 Zfp710 Zfp711 Zfp712 Zfp715 Zfp719 Zfp72
Zfp729a Zfp729b Zfp738 Zfp74 Zfp740 Zfp746 Zfp747 Zfp747l1 Zfp748 Zfp750 Zfp758 Zfp759 Zfp760 Zfp763 Zfp764 Zfp764l1 Zfp768 Zfp770 Zfp771 Zfp772 Zfp773 Zfp777 Zfp784 Zfp786 Zfp787
Zfp788 Zfp790 Zfp791 Zfp799 Zfp800 Zfp804a Zfp804b Zfp808 Zfp809 Zfp81 Zfp810 Zfp811 Zfp819 Zfp82 Zfp820 Zfp821 Zfp825 Zfp827 Zfp830 Zfp839 Zfp84 Zfp846 Zfp85 Zfp850 Zfp853
Zfp865 Zfp866 Zfp867 Zfp868 Zfp87 Zfp871 Zfp872 Zfp873 Zfp874a Zfp874b Zfp879 Zfp882 Zfp9 Zfp90 Zfp91 Zfp92 Zfp93 Zfp930 Zfp932 Zfp933 Zfp935 Zfp936 Zfp937 Zfp938 Zfp94
Zfp940 Zfp941 Zfp942 Zfp943 Zfp944 Zfp945 Zfp946 Zfp947 Zfp948 Zfp949 Zfp950 Zfp951 Zfp952 Zfp953 Zfp954 Zfp956 Zfp957 Zfp958 Zfp959 Zfp960 Zfp961 Zfp963 Zfp970 Zfp971 Zfp972
Zfp974 Zfp975 Zfp976 Zfp977 Zfp981 Zfp982 Zfp983 Zfp984 Zfp985 Zfp988 Zfp989 Zfp990 Zfp992 Zfp994 Zfp995 Zfp998 Zfpl1 Zfpm1 Zfpm2 Zfr Zfr2 Zfx Zfyve1 Zfyve16 Zfyve19
Zfyve21 Zfyve26 Zfyve27 Zfyve28 Zfyve9 Zg16 Zglp1 Zgpat Zgrf1 Zhx1 Zhx2 Zhx3 Zic1 Zic3 Zic4 Zic5 Zik1 Zim1 Zkscan1 Zkscan14 Zkscan16 Zkscan17 Zkscan2 Zkscan3 Zkscan4
Zkscan5 Zkscan6 Zkscan8 Zmat1 Zmat2 Zmat3 Zmat4 Zmat5 Zmiz1 Zmiz2 Zmpste24 Zmym1 Zmym2 Zmym3 Zmym4 Zmym5 Zmym6 Zmynd10 Zmynd11 Zmynd12 Zmynd15 Zmynd19 Zmynd8 Znfx1 Zng1
Znhit1 Znhit2 Znhit3 Znhit6 Znrd2 Znrf1 Znrf2 Znrf3 Znrf4 Zp1 Zp3 Zpbp Zpbp2 Zpld1 Zpld2 Zpr1 Zranb1 Zranb2 Zranb3 Zrsr2 Zrsr2-ps1 Zscan10 Zscan12 Zscan2 Zscan20
Zscan21 Zscan22 Zscan25 Zscan26 Zscan29 Zscan30 Zscan4d Zscan5b Zswim1 Zswim2 Zswim3 Zswim4 Zswim5 Zswim6 Zswim7 Zswim8 Zswim9 Zup1 Zw10 Zwilch Zwint Zxdc Zyg11a Zyg11b Zyx
Zzef1 Zzz3
